# regulation of timing of anagen

Organism: Homo sapiens
Source: miEAA, miRPathDB GO Biological process mature

microRNAs (1):
hsa-miR-624-3p
